Organism: Rattus norvegicus
Source: Gene Ontology annotations
Aspect: cellular component
Evidence codes: IDA direct assay; ISO sequence orthology

Genes annotated directly (3):
- Fam107a (family with sequence similarity 107, member A): is active in, ISO
- Actg1 (actin, gamma 1): is active in, IDA (part of cerebellum) PMID:9875357
- Actg1l1 (actin, gamma 1 like 1): is active in, IDA (part of cerebellum) PMID:9875357

GO term: presynaptic actin cytoskeleton
The actin cytoskeleton that is part of a presynapse.
Identifier: GO:0099143
Parent terms: is a actin cytoskeleton; is a presynaptic cytoskeleton
